# host-mediated suppression of viral proces

Organism: Rattus norvegicus
Source: Gene Ontology annotations
Aspect: biological process
Evidence codes: ISO sequence orthology

A process in which a host organism interferes with, inhibits or disrupts a process being mediated by a virus with which it is infected.

Genes annotated directly (1):
- Ltf (lactotransferrin): involved in, ISO

Further genes annotated to more specific terms (10):
- Inpp5k (inositol polyphosphate-5-phosphatase K)
- Ccl3 (C-C motif chemokine ligand 3)
- Hmox1 (heme oxygenase 1)
- Brd4 (bromodomain containing 4)
- Tfap4 (transcription factor AP-4)
- Rest (RE1-silencing transcription factor)
- Pou2f3 (POU class 2 homeobox 3)
- Tardbp (TAR DNA binding protein)
- Hmga2 (high mobility group AT-hook 2)
- Zfp639 (zinc finger protein 639)

Identifier: GO:0044793
Synonyms: negative regulation by host of viral process
Parent terms: is a host-mediated perturbation of viral process
Child terms with annotated genes: host-mediated suppression of viral transcription (10)
